Gene list: Abnormal Sacrum Morphology
Species: Homo sapiens
Database: Harmonizome dataset DisGeNET Gene-Disease Associations
Link: https://www.disgenet.org/browser/0/1/0/C4025250
Set type: disease
Association: gene-disease associations curated from genetic association studies
Measurement: genetic association by data aggregation from genome-wide association and other genetic association studies

Genes (17):
- NOTCH3 (notch receptor 3)
- GDF3 (growth differentiation factor 3)
- TBX6 (T-box transcription factor 6)
- FGFR3 (fibroblast growth factor receptor 3)
- GDF6 (growth differentiation factor 6)
- MEOX1 (mesenchyme homeobox 1)
- HOXD13 (homeobox D13)
- ERF (ETS2 repressor factor)
- FGF20 (fibroblast growth factor 20)
- RET (ret proto-oncogene)
- SRD5A3 (steroid 5 alpha-reductase 3)
- PDGFRB (platelet derived growth factor receptor beta)
- KIF22 (kinesin family member 22)
- GREB1L (GREB1 like retinoic acid receptor coactivator)
- FGFR2 (fibroblast growth factor receptor 2)
- RUNX2 (RUNX family transcription factor 2)
- ITGA8 (integrin subunit alpha 8)
